Signature: Stomach_Yuan04_54genes
Species: Homo sapiens
Database: GeneSigDB
Description: Table 2. Genes related to cell cycle  cell death and proliferation. More than 300 genes altered their mRNA expression levels at different time points. mRNA expression in SGC7901 gastric cancer cells was compared at 2  6  10 and 24 h after infection with H. pylori NCTC 11638 or 11638-deltavacA. According to their functions related to the pathogenesis of H. pylori infection  some genes were selected and classified for further study
Tissue: Stomach
Study organism: Human
Platform: Custom cDNA Array
Source paper: PMID 15358818, table21

Genes (52):
AGO1 AOX1 ASNS ATOX1 BIRC3 CCN2 CCNH CD81 CDC7 CDK20 DEAF1 DPF2 EEF2 EIF3B EPS8 FASTKD4 GADD45A GPX4 H2AC18 HYAL3 IDO1 KAT2B KLF9 LONP1 MCM3
MCM3AP MED1 MMS19 NEDD9 NFKB1 NFKBIA NIFK NOSIP ODC1 OLR1 P3H1 PTH QSOX1 RAD51B RARG RBBP6 RPS25 SIRT2 SMARCD3 TDP2 TIMP3 TNFAIP3 TOM1 TRAF5 TRAP1
TXNRD1 WWOX
